# Methotrexate Action Pathway

Organism: Homo sapiens
Source: SMPDB, Enrichment Map gene sets

Genes (12):
- ALDH1L1 (aldehyde dehydrogenase 1 family member L1)
- DHFR (dihydrofolate reductase)
- FPGS (folylpolyglutamate synthase)
- FTCD (formimidoyltransferase cyclodeaminase)
- GGH (gamma-glutamyl hydrolase)
- MTFMT (mitochondrial methionyl-tRNA formyltransferase)
- MTHFD1 (methylenetetrahydrofolate dehydrogenase, cyclohydrolase and formyltetrahydrofolate synthetase 1)
- MTHFD1L (methylenetetrahydrofolate dehydrogenase (NADP+ dependent) 1 like)
- MTHFD2 (methylenetetrahydrofolate dehydrogenase (NADP+ dependent) 2, methenyltetrahydrofolate cyclohydrolase)
- MTHFR (methylenetetrahydrofolate reductase)
- MTHFS (methenyltetrahydrofolate synthetase)
- SLC46A1 (solute carrier family 46 member 1)

Identifier: SMP0000432
